Organism: Homo sapiens
Source: miEAA, miRPathDB GO Biological process mature

microRNAs (3):
hsa-miR-630, hsa-miR-99b-3p, hsa-miR-3675-5p

microRNA set: peptidyl-threonine dephosphorylation
